Gene list: G-protein coupled serotonin receptor activity (GO:0004993)
Species: Caenorhabditis elegans
Database: WormEnrichr library GO Molecular Function AutoRIF
Set type: genes linked to the term through PubMed papers that mention both

Genes (23):
ser-4, cat-4, bas-1, daf-2, ser-1, ser-3, irk-1, egl-1, daf-28, ser-5, ins-6, dop-6, dop-5, aak-2, tyra-3, ser-7, pkc-1, egl-6, daf-7, mod-5, tph-1, mod-1, F46C5.9
